Phenotype: decreased osteoblast proliferation
Species: Mus musculus
Database: Mouse Genome Informatics, Mammalian Phenotype annotations of single-gene genotypes
Description: reduction in the expansion rate of osteoblasts by cell division; osteoblasts are skeletogenic cells that secrete osteoid, are capable of producing mineralized (hydroxyapatite) matrix, are located adjacent to or within osteoid tissue, and arise from the transformation of a preosteoblast cell
Identifier: MP:0030439
Synonyms: reduced osteoblast proliferation
Parent terms: is a decreased cell proliferation; is a abnormal osteoblast proliferation

Genes whose perturbation gives this phenotype (7):
- 917M (917M): 917M/917M<+> PMID:15883645
- Cthrc1 (collagen triple helix repeat containing 1): Cthrc1<tm1Haak>/Cthrc1<tm1Haak> PMID:18779865
- Fzd9 (frizzled class receptor 9): Fzd9<tm1Uta>/Fzd9<tm1Uta> PMID:21402791
- Irs1 (insulin receptor substrate 1): Irs1<Sml>/Irs1<Sml> PMID:20032200
- Itln1 (intelectin 1 (galactofuranose binding)): Itln1<em1Cya>/Itln1<em1Cya> PMID:29619269
- Runx3 (runt related transcription factor 3): Runx3<tm1Yg>/Runx3<tm1Yg> PMID:25605327
- Tnni2 (troponin I, skeletal, fast 2): Tnni2<tm1Sgao>/Tnni2<+> PMID:25340332
